Organism: Homo sapiens
Source: Probes & Drugs

Targets (49):
- AAK1 (AP2 associated kinase 1): inhibitor; biochemical pActivity 5.97
- AKT1 (AKT serine/threonine kinase 1): biochemical pActivity 9.0
- AKT2 (AKT serine/threonine kinase 2): biochemical pActivity 7.89
- AKT3 (AKT serine/threonine kinase 3): biochemical pActivity 8.52
- CDC42BPA (CDC42 binding protein kinase alpha): inhibitor; biochemical pActivity 7.46
- CDC42BPB (CDC42 binding protein kinase beta): inhibitor; biochemical pActivity 6.97
- CDC42BPG (CDC42 binding protein kinase gamma): inhibitor; biochemical pActivity 7.18
- CIT (citron rho-interacting serine/threonine kinase): inhibitor; biochemical pActivity 6.87
- CLK1 (CDC like kinase 1): inhibitor; biochemical pActivity 6.47
- CLK4 (CDC like kinase 4): inhibitor; biochemical pActivity 6.36
- COX5A (cytochrome c oxidase subunit 5A): inhibitor; biochemical pActivity 6.08
- CSNK1A1 (casein kinase 1 alpha 1): biochemical pActivity 6.92
- CSNK1D (casein kinase 1 delta): inhibitor; biochemical pActivity 6.34; cellular pActivity 5.85
- CSNK1E (casein kinase 1 epsilon): inhibitor; biochemical pActivity 6.84; cellular pActivity 6.21
- CSNK1G1 (casein kinase 1 gamma 1): inhibitor; biochemical pActivity 5.87
- CYP3A4 (cytochrome P450 family 3 subfamily A member 4): biochemical pActivity 5.89
- DYRK1A (dual specificity tyrosine phosphorylation regulated kinase 1A): inhibitor; biochemical pActivity 5.75
- GAK (cyclin G associated kinase): inhibitor; biochemical pActivity 7.42
- GSK3A (glycogen synthase kinase 3 alpha): inhibitor; biochemical pActivity 6.56
- GSK3B (glycogen synthase kinase 3 beta): inhibitor; biochemical pActivity 7.2; cellular pActivity 6.17
- MAP4K5 (mitogen-activated protein kinase kinase kinase kinase 5): inhibitor; biochemical pActivity 7.3
- MAPK14 (mitogen-activated protein kinase 14): biochemical pActivity 6.16
- MARK2 (microtubule affinity regulating kinase 2): inhibitor; biochemical pActivity 6.19
- MARK3 (microtubule affinity regulating kinase 3): inhibitor; biochemical pActivity 5.9
- MARK4 (microtubule affinity regulating kinase 4): inhibitor; biochemical pActivity 5.95
- PIK3CD (phosphatidylinositol-4,5-bisphosphate 3-kinase catalytic subunit delta): inhibitor; biochemical pActivity 8.06
- PIM1 (Pim-1 proto-oncogene, serine/threonine kinase): inhibitor; biochemical pActivity 7.03
- PKN1 (protein kinase N1): inhibitor; biochemical pActivity 7.06
- PKN2 (protein kinase N2): inhibitor; biochemical pActivity 5.68
- PKN3 (protein kinase N3): inhibitor; biochemical pActivity 6.07
- PRKACA (protein kinase cAMP-activated catalytic subunit alpha): inhibitor; biochemical pActivity 8.07
- PRKACB (protein kinase cAMP-activated catalytic subunit beta): inhibitor; biochemical pActivity 7.73
- PRKCA (protein kinase C alpha): inhibitor; biochemical pActivity 7.4
- PRKCB (protein kinase C beta): inhibitor; biochemical pActivity 6.9
- PRKCD (protein kinase C delta): inhibitor; biochemical pActivity 8.06
- PRKD2 (protein kinase D2): inhibitor; biochemical pActivity 6.41
- PRKD3 (protein kinase D3): inhibitor; biochemical pActivity 6.77
- RPS6KA3 (ribosomal protein S6 kinase A3): inhibitor; biochemical pActivity 6.06
- RPS6KA6 (ribosomal protein S6 kinase A6): inhibitor; biochemical pActivity 7.72
- RPS6KB1 (ribosomal protein S6 kinase B1): inhibitor; biochemical pActivity 6.95
- SIK2 (salt inducible kinase 2): inhibitor; biochemical pActivity 6.37
- SIK3 (SIK family kinase 3): inhibitor; biochemical pActivity 6.81
- STK3 (serine/threonine kinase 3): inhibitor; biochemical pActivity 7.03
- STK4 (serine/threonine kinase 4): inhibitor; biochemical pActivity 6.98
- TAOK1 (TAO kinase 1): inhibitor; biochemical pActivity 7.92
- TAOK3 (TAO kinase 3): inhibitor; biochemical pActivity 7.12
- TNIK (TRAF2 and NCK interacting kinase): inhibitor; biochemical pActivity 6.16
- VDAC3 (voltage dependent anion channel 3): inhibitor; biochemical pActivity 6.99
- YCK2: biochemical pActivity 6.75; cellular pActivity 5.43

Compound: GSK1660450B
